regulation of nitric oxide mediated signal transduction (GO:0010749)
Rattus norvegicus, miEAA, GO Annotations indirect mature

microRNAs (4):
- rno-miR-29b-3p
- rno-miR-150-5p
- rno-miR-29a-3p
- rno-miR-203a-3p
